NONHSAG022339
Homo sapiens, miEAA, NPInter mature

microRNAs (9):
- hsa-miR-18a-3p
- hsa-miR-18b-5p
- hsa-miR-129-2-3p
- hsa-miR-329-3p
- hsa-miR-4735-5p
- hsa-miR-129-5p
- hsa-miR-362-5p
- hsa-miR-502-5p
- hsa-miR-493-5p
